# Prune belly syndrome ORPHA:2970

Organism: Homo sapiens
Source: Enrichr library Orphanet Augmented 2021
Set type: genes associated with a disease
Resource: http://www.orphadata.org/

Genes (101):
- CHRM1 (cholinergic receptor muscarinic 1)
- RYR2 (ryanodine receptor 2)
- NCAN (neurocan)
- CA10 (carbonic anhydrase 10 (inactive))
- NEFL (neurofilament light chain)
- CLVS2 (clavesin 2)
- GRM8 (glutamate metabotropic receptor 8)
- RIMBP2 (RIMS binding protein 2)
- ASTN1 (astrotactin 1)
- POU6F2 (POU class 6 homeobox 2)
- LRRTM3 (leucine rich repeat transmembrane neuronal 3)
- MAPK4 (mitogen-activated protein kinase 4)
- NXPH1 (neurexophilin 1)
- CNTN5 (contactin 5)
- LRRTM1 (leucine rich repeat transmembrane neuronal 1)
- PTPN5 (protein tyrosine phosphatase non-receptor type 5)
- RIT2 (Ras like without CAAX 2)
- ADGRL3 (adhesion G protein-coupled receptor L3)
- SYNPR (synaptoporin)
- LINGO2 (leucine rich repeat and Ig domain containing 2)
- KCNH8 (potassium voltage-gated channel subfamily H member 8)
- RAB3C (RAB3C, member RAS oncogene family)
- GABRA3 (gamma-aminobutyric acid type A receptor subunit alpha3)
- IGSF11 (immunoglobulin superfamily member 11)
- UNC5D (unc-5 netrin receptor D)
- GRIA2 (glutamate ionotropic receptor AMPA type subunit 2)
- CCKBR (cholecystokinin B receptor)
- SYT4 (synaptotagmin 4)
- CTNNA2 (catenin alpha 2)
- CHGA (chromogranin A)
- PPFIA2 (PPFI scaffold protein A2)
- SLITRK3 (SLIT and NTRK like family member 3)
- PTPRD (protein tyrosine phosphatase receptor type D)
- PLP1 (proteolipid protein 1)
- VSTM2A (V-set and transmembrane domain containing 2A)
- KCNB2 (potassium voltage-gated channel subfamily B member 2)
- SORCS1 (sortilin related VPS10 domain containing receptor 1)
- GRM5 (glutamate metabotropic receptor 5)
- PAK5 (p21 (RAC1) activated kinase 5)
- GABRB2 (gamma-aminobutyric acid type A receptor subunit beta2)
- GALNT13 (polypeptide N-acetylgalactosaminyltransferase 13)
- KCNH5 (potassium voltage-gated channel subfamily H member 5)
- NSG2 (neuronal vesicle trafficking associated 2)
- SNAP91 (synaptosome associated protein 91)
- ADGRA1 (adhesion G protein-coupled receptor A1)
- GRIA4 (glutamate ionotropic receptor AMPA type subunit 4)
- ASXL3 (ASXL transcriptional regulator 3)
- CADM2 (cell adhesion molecule 2)
- KIF1A (kinesin family member 1A)
- PCDH17 (protocadherin 17)
- PCLO (piccolo presynaptic cytomatrix protein)
- LY6H (lymphocyte antigen 6 family member H)
- CNTNAP2 (contactin associated protein 2)
- HS6ST3 (heparan sulfate 6-O-sulfotransferase 3)
- TCEAL5 (transcription elongation factor A like 5)
- NLGN4X (neuroligin 4 X-linked)
- FUT9 (fucosyltransferase 9)
- NELL1 (neural EGFL like 1)
- OLFM3 (olfactomedin 3)
- ST8SIA3 (ST8 alpha-N-acetyl-neuraminide alpha-2,8-sialyltransferase 3)
- SH3GL2 (SH3 domain containing GRB2 like 2, endophilin A1)
- PCDH8 (protocadherin 8)
- CSRNP3 (cysteine and serine rich nuclear protein 3)
- ERC2 (ELKS/RAB6-interacting/CAST family member 2)
- TRIM2 (tripartite motif containing 2)
- HTR2C (5-hydroxytryptamine receptor 2C)
- PLCH1 (phospholipase C eta 1)
- TMEM179 (transmembrane protein 179)
- ATRNL1 (attractin like 1)
- CHRM3 (cholinergic receptor muscarinic 3)
- EPHA7 (EPH receptor A7)
- SPOCK3 (SPARC (osteonectin), cwcv and kazal like domains proteoglycan 3)
- CXXC4 (CXXC finger protein 4)
- ADCYAP1R1 (ADCYAP receptor type I)
- ELAVL4 (ELAV like RNA binding protein 4)
- SEPTIN3 (septin 3)
- SLITRK1 (SLIT and NTRK like family member 1)
- MDGA2 (MAM domain containing glycosylphosphatidylinositol anchor 2)
- NRXN1 (neurexin 1)
- KIF5C (kinesin family member 5C)
- SYT13 (synaptotagmin 13)
- ADGRB3 (adhesion G protein-coupled receptor B3)
- PTPRT (protein tyrosine phosphatase receptor type T)
- NOL4 (nucleolar protein 4)
- GAP43 (growth associated protein 43)
- STXBP5L (syntaxin binding protein 5L)
- TMEM200C (transmembrane protein 200C)
- SLC35F1 (solute carrier family 35 member F1)
- PPP1R9A (protein phosphatase 1 regulatory subunit 9A)
- GABRG2 (gamma-aminobutyric acid type A receptor subunit gamma2)
- PCDH20 (protocadherin 20)
- CTNND2 (catenin delta 2)
- CELF3 (CUGBP Elav-like family member 3)
- ADGRV1 (adhesion G protein-coupled receptor V1)
- PTPRZ1 (protein tyrosine phosphatase receptor type Z1)
- EPHA6 (EPH receptor A6)
- PLPPR5 (phospholipid phosphatase related 5)
- GRID2 (glutamate ionotropic receptor delta type subunit 2)
- GRIK3 (glutamate ionotropic receptor kainate type subunit 3)
- PAK3 (p21 (RAC1) activated kinase 3)
- TCEAL2 (transcription elongation factor A like 2)
